GO term: calcium-dependent protein serine/threonine kinase activity
Species: Bos taurus
Database: Gene Ontology annotations
Description: Calcium-dependent catalysis of the reactions: ATP + a protein serine = ADP + protein serine phosphate; and ATP + a protein threonine = ADP + protein threonine phosphate.
Identifier: GO:0009931
Parent terms: is a protein serine/threonine kinase activity
Child terms with annotated genes: calcium,diacylglycerol-dependent serine/threonine kinase activity (5)
Aspect: molecular function
Evidence codes: IBA biological aspect of ancestor

Genes annotated directly: enables, IBA (5):
- CAMK4 (calcium/calmodulin dependent protein kinase IV)
- MAPKAPK2 (MAPK activated protein kinase 2)
- MAPKAPK3 (MAPK activated protein kinase 3)
- MAPKAPK5 (MAPK activated protein kinase 5)
- MKNK1 (MAPK interacting serine/threonine kinase 1)

Further genes annotated to more specific terms (5):
- PRKCD (protein kinase C delta)
- PRKCE (protein kinase C epsilon)
- PRKCG (protein kinase C gamma)
- PRKCB (protein kinase C beta)
- PRKCA (protein kinase C alpha)
